regulation of protein localization (GO:0032880)
Drosophila melanogaster, FlyEnrichr library GO Biological Process GeneRIF

Set type: genes linked to the term through PubMed papers that mention both

Genes (10):
- spg (sponge)
- shg (shotgun)
- fra (frazzled)
- numb (numb)
- Rap1 (Rap1 GTPase)
- Ced-12 (Ced-12)
- brat (brain tumor)
- cno (canoe)
- Apc2 (Adenomatous polyposis coli 2)
- pon (partner of numb)
